Relations of Homo sapiens GABPB2 in curated interaction databases, through Pathway Commons

GABPB2 interacts with CRK (IntAct/BioGRID) [PMID 25814554]; ESR2 (BioGRID) [PMID 29509190]; FLNA (IntAct) [PMID 32814053]; GABPA (IntAct/BioGRID) [PMID 28514442, 32296183, 33961781]; GORASP2 (IntAct/BioGRID) [PMID 25416956, 32296183]; HIF1AN (IntAct) [PMID 21251231]; HNRNPH1 (BioGRID) [PMID 26760575]; KDM1A (IntAct/BioGRID) [PMID 23455924]; LONRF1 (IntAct/BioGRID) [PMID 32296183]; PIAS4 (IntAct) [PMID 32814053]; PLCG2 (IntAct/BioGRID) [PMID 25814554]; RYBP (BioGRID) [PMID 11953439]; SNRPB2 (IntAct/BioGRID) [PMID 32296183]; TSEN2 (IntAct/BioGRID) [PMID 32296183]; VAC14 (IntAct/BioGRID) [PMID 32296183]; ZDHHC17 (IntAct/BioGRID) [PMID 24705354].
GABPB2 is in a complex with E2F1 (CORUM) [PMID 11884602]; TFDP1 (CORUM) [PMID 11884602].